# NFIL3

Organism: Homo sapiens
Source: Harmonizome dataset JASPAR Predicted Transcription Factor Targets
Set type: transcription factor
Association: target gene-transcription factor associations predicted using known transcription factor binding site motifs
Measurement: association by computational motif search

nuclear factor, interleukin 3 regulated. The protein encoded by this gene is a transcriptional regulator that binds as a homodimer to activating transcription factor (ATF) sites in many cellular and viral promoters. The encoded protein represses PER1 and PER2 expression and therefore plays a role in the regulation of circadian rhythm. Three transcript variants encoding the same protein have been found for this gene. [provided by RefSeq, Feb 2014] (NCBI Entrez Gene Database, 4783)

Genes (61):
- ABCB9 (ATP binding cassette subfamily B member 9)
- AKAP19 (A-kinase anchoring protein 19)
- ATP6V1G2-DDX39B (ATP6V1G2-DDX39B readthrough (NMD candidate))
- BBIP1 (BBSome interacting protein 1)
- BRD2 (bromodomain containing 2)
- CFAP47 (cilia and flagella associated protein 47)
- CX3CR1 (C-X3-C motif chemokine receptor 1)
- CYP21A2 (cytochrome P450 family 21 subfamily A member 2)
- DDX39B (DExD-box helicase 39B)
- DHRS12 (dehydrogenase/reductase 12)
- EHMT2 (euchromatic histone lysine methyltransferase 2)
- EYA1 (EYA transcriptional coactivator and phosphatase 1)
- FCGR1BP (Fc gamma receptor Ib, pseudogene)
- FLOT1 (flotillin 1)
- FRS3 (fibroblast growth factor receptor substrate 3)
- GNL1 (G protein nucleolar 1)
- GPHRB (golgi pH regulator B)
- GTF3C6 (general transcription factor IIIC subunit 6)
- GTPBP6 (GTP binding protein 6)
- GUCA2B (guanylate cyclase activator 2B)
- HCG26 (HLA complex group 26)
- HCP5 (HLA complex P5)
- HLA-E (major histocompatibility complex, class I, E)
- HORMAD1 (HORMA domain containing 1)
- IFT38 (intraflagellar transport 38)
- JMJD1C (jumonji domain containing 1C)
- LINC00685 (long independently transcribed non-coding RNA 685)
- LOC100132352
- LOC401242
- LSM2 (LSM2 homolog, U6 small nuclear RNA and mRNA degradation associated)
- MILR1 (mast cell immunoglobulin like receptor 1)
- MIR3648-1 (microRNA 3648-1)
- MIR3687-1
- MTRFR (mitochondrial translation release factor in rescue)
- NAV3 (neuron navigator 3)
- NBPF14 (NBPF member 14)
- NEU1 (neuraminidase 1)
- PHF10 (PHD finger protein 10)
- PMCHL1 (pro-melanin concentrating hormone like 1 (pseudogene))
- PMCHL2 (pro-melanin concentrating hormone like 2 (pseudogene))
- POTEF (POTE ankyrin domain family member F)
- PRRC2A (proline rich coiled-coil 2A)
- REXO1L1P (REXO1 like 1, pseudogene)
- REXO1L2P (REXO1 like 2, pseudogene)
- RFLNB (refilin B)
- RNF38 (ring finger protein 38)
- RNF39 (ring finger protein 39)
- SLC25A26 (solute carrier family 25 member 26)
- SNORA58 (small nucleolar RNA, H/ACA box 58)
- SSBP2 (single stranded DNA binding protein 2)
- TCF19 (transcription factor 19)
- TNF (tumor necrosis factor)
- TNXB (tenascin XB)
- TRIM26 (tripartite motif containing 26)
- TRIM40 (tripartite motif containing 40)
- VARS1 (valyl-tRNA synthetase 1)
- WASHC2A (WASH complex subunit 2A)
- ZDHHC16 (zDHHC palmitoyltransferase 16)
- ZFP57 (ZFP57 zinc finger protein)
- ZNF568 (zinc finger protein 568)
- ZNF641 (zinc finger protein 641)

Link: http://www.ncbi.nlm.nih.gov/gene/4783
